Organism: Homo sapiens
Source: Harmonizome dataset TISSUES Text-mining Tissue Protein Expression Evidence Scores
Set type: tissue
Association: protein-tissue associations from automated text-mining of biomedical literature
Measurement: association by text-mining

Genes (31):
LOX, TYR, FAP, ARF6, TYRP1, ITGA1, SAT1, NQO1, TFPI2, ARHGAP1, WEE1, OGDH, PTER, MAEA, SEBOX, ITGA6, CANX, KLKB1, MITF, MX1, CCND3, ITGB1, HMGA2, PMEL, HPRT1,
LPO, CTSG, CDK1, F5, ARHGAP35, ITGA2

Set: amelanotic melanoma cell line
